Transcription factor: ZNF439 (zinc finger protein 439)
Species: Homo sapiens
Database: ChEA3, ARCHS4 co-expression library
Content: the 300 genes whose expression follows the factor's most closely across public RNA-seq samples

Co-expressed genes (300):
CCDC57, RINT1, OR2L2, BDH1, SLX4, SIGLEC10, USP24, ZBTB8A, APTX, MOK, FAM221A, S100PBP, ZNF528, ZBTB8B, RPL39P29, CCDC122, ZNF793, GTF2IRD2, ZNF713, TCF23, HCAR1, ZNF891, OLA1P3, AP4S1, AK9,
HTN1, LHFPL5, CA5A, ZNF251, FAM204BP, TRIM73, ZNF774, POU5F2, NXNL2, ZNF665, MCF2L2, TSLIG3C, PCDHA4, MPV17L, ASPA, SPATA6L, CFAP69, LRRC59, ZNF506, NPFFR1, TIGD1, SLC14A2, OR7D2, GALR1, ACOT11,
NACC1, KCNV1, PPP5D1P, PKD1L2, LRRC57, ZNF556, HDGF, SUMO2P19, ATP1A4, BCAS4, INTU, NFE2L1, ADGRD2, STMND1, HELB, ZNF431, WTIP, PDCD6IPP2, KIR3DX1, KIF6, TMEM192, U2AF2, ZNF37A, EIF4G1, C5AR2,
TMPRSS11BNL, ZNF667, MRPS17P1, CCDC169, NIBAN3, FAM228B, ZNF785, EFCAB6, TCAF2, TMEM212, RAD23B, GANAB, CCDC125, HPS4, ACBD7, BNIP3P41, IGFL4, PTTG2, RNPC3, IZUMO2, KCTD19, ZNF70, HDLBP, SLFN12L, MORN3,
SZRD1, NYAP2, ZBTB25, ZNF674, PCDHGA8, ZNF8, PRPF19, GTF2IP7, SHISA9, CATIP, LYRM7, SLC25A45, ASB3, FOXL2NB, MDM4, ATP6V0A2, ZNF37BP, ZNF490, PKM, TMEM266, CYB5R5, YKT6, EFCAB3, ZNF554, TCEANC2,
CCDC30, LRRFIP2, SLC35E3, RPS6KA5, PCDHGA6, TRAF7, WFDC1, MAP3K15, FRK, N4BP2L2, P4HB, TMC2, ZNF382, AGO3, FAM30B, ZNF385C, MOGAT3, OR2L8, TPH2, APH1A, LYPD5, ZNF320, ZNF670-ZNF695, ZFP14, AHCY,
NUGGC, RNFT2, SDCCAG8, F2RL3, ZDHHC15, CLN3, PDE4C, SMG5, OR2L3, EPPIN, RILPL1, RPAP2, ZNF557, DMAC2L, PGBD4, FBXO15, GADL1, PTGES3L, SDF4, MTND4P30, MFN2, FAM47E, ZNF471, PATE4, CYP27C1,
JMJD1C, NOP9, CLUH, CA5B, CATSPERB, CHRM5, ZNF850, SEC61A1, SMIM31, DYNAP, NMNAT1, LRRC74B, ASB18, ZNF568, RAB35, TMEM213, MBD5, VARS1, ARF3, INO80C, KIAA2012, TOGARAM2, OR7E115P, TMEM105, ABCA9,
ZDHHC5, WDPCP, ZNF835, CEACAM22P, ZSCAN30, ZNF383, PLA2G4C, MGAT4B, HINFP, ZNF519, TAOK2, CCDC38, RAB1B, LINC02210, NCMAP, CAPNS1, AMD1P4, MYO1C, SLC39A7, ZNF626, TLCD2, LRRD1, TRIM13, ANKLE1, STAG3L3,
CDC42BPB, CLN5, OR5AN1, WHAMMP3, CNR2, MIPOL1, FUT1, PIGQ, ADAMTSL3, LMNB2, IRAK1BP1, PDZD7, DIP2A, SLC25A16, SAPCD1, FADS6, PRR19, KCNG4, MAS1, SCART1, NPHP3, HYKK, CCDC144A, ZNF562, SLC26A8,
VENTXP4, BAG6, CARM1, CNKSR3, CATSPERG, RHBG, PCBD2, EYS, ODF2L, FAM227A, AKR1B15, SH2D6, CHMP4B, CFAP74, SLC22A25, PUS7L, POLN, PES1, STPG1, KCNE4, EIF5A, MYLK3, OPHN1, HNRNPAB, USP5,
HTRA4, SUPV3L1, CFAP221, CENPB, CFAP92, GABPB2, NRDE2, SLC52A1, ZNF99, CABP4, GNB1, NIM1K, ZNF829, SLC71A3P, TSPAN10, PSMD3, CYSLTR1, CEP43, TEX9, IPO7, OR4A14P, PAN3, TMEM116, PSPN, GTF2IRD2B
